GO term: regulation of plasma lipoprotein particle levels
Species: Macaca mulatta
Database: Gene Ontology annotations
Description: Any process involved in the maintenance of internal levels of plasma lipoprotein particles within an organism.
Identifier: GO:0097006
Parent terms: is a regulation of biological process
Child terms with annotated genes: plasma lipoprotein particle remodeling (29); plasma lipoprotein particle assembly (14); plasma lipoprotein particle clearance (18)
Aspect: biological process
Evidence codes: IEA electronic annotation

Genes annotated directly: involved in, IEA (4):
APOE, BLOC1S6, DGAT2, FBN1

Further genes annotated to more specific terms (47):
SNRPA1, SOAT1, CD36, VLDLR, LDLRAP1, ABCA1, APOB, ABCA7, LOC717517, ABCG1, LPL, PNLIPRP1, SCARB1, ABCA5, APOC2, MPO, PLTP, PLA2G3, APOA5, ACSL3, PLA2G7, LDLR, LIPC, PNLIP, PNLIPRP2,
PCSK5, ADIPOQ, EHD1, DGAT1, APOA2, MTTP, APOC1, APOH, CIDEB, LCAT, SOAT2, APOA4, MSR1, PLA2G2A, LPCAT3, LIPG, APOA1, PNLIPRP3, PCSK6, APOC1A, CETP, APOM
